GO term: Atg8-family conjugating enzyme activity
Species: Rattus norvegicus
Database: Gene Ontology annotations
Description: Isoenergetic transfer of an Atg8 family modifier from one protein to a phosphatidylethanolamine or phosphatidylserine on a membrane, via the reaction X-Atg8 + Y = Y-Atg8 + X.
Identifier: GO:0141046
Synonyms: APG8 conjugating enzyme activity; Atg8-like conjugating activity
Parent terms: is a ubiquitin-like protein conjugating enzyme activity
Aspect: molecular function
Evidence codes: IBA biological aspect of ancestor; IMP mutant phenotype; ISO sequence orthology; ISS sequence or structural similarity

Genes annotated directly (1):
- Atg3 (autophagy related 3): enables, IMP PMID:24747438; ISS; IBA; ISO
